Transcription factor: ZNF600 (zinc finger protein 600)
Species: Homo sapiens
Database: ChEA3 tissue library, endocrine glands
Content: genes co-expressed with the factor in samples of this tissue

Co-expressed genes (300):
PAQR3, MAGEA2, USP36, RELT, YOD1, MEX3B, FOXD1, ZNF878, KLHL15, ZNF57, MAGEA3, ZSCAN22, ZNF35, PNP, HIF1A, LRTM3, CHD1, AC002075.3, LCORL, ADCY10, MAFG, ADAM21, ABHD5, STRIP2, MIMS1,
MTND5P26, SMCR8, CTD-2540L5.9, RRAGC, KLHL26, FTH1P15, MAGEA2B, TLCD3A, TAF9, SLC6A8, FEM1C, GPR3, CTD-2102P23.1, SCML1, HES4, ZNF280A, FBXO33, ADM, DIPK2A, TBPL1, CDK5R1, SOCS4, AMD1, EIF5, RP11-18B3.2,
LSMEM1, SLC16A1, YRDC, RP11-235P11.1, TRMT61A, ZNF841, PPP1R15A, TMED7-TICAM2, PPP2R2A, ZNF473, DNTTIP2, ZNF844, POLR3D, NFIL3, TUBB2A, TNFSF9, ZSWIM6, GABRQ, COX6A1P2, BAGE2, SIX4, ILRUN, NCR3LG1, KLHL21, RAB8B,
CSAG4, ZBTB11, OTUD3, CSAG1, NEU1, ADAM20, SERTAD2, RAB3B, GJA9, OSER1, C9orf153, NBPF25P, ZBTB43, RPRD1B, THAP12P3, OR2W6P, GNL2, ZNF468, NF1P7, MCTP1, C2orf66, CDK2, HACD2, ULBP3, RP11-59E19.3,
DYRK3, PPM1AP1, LAMP2, CCNT1, TOR1B, WDR47, EAF1, FOXC1, WIPF2, CTD-2561J22.2, SLC25A53, AC002429.5, KITLG, MTND4P32, ZNF28, CBL, ETF1, ZNF730, BAG4, OR2B2, IFIT2, HDGFL1, PLSCR2, GPC5, ADNP2,
AC004980.10, RNF103, YWHAG, SLC4A10, GAD2, RPS2P1, GLA, KLHL11, PSEN1, TFRC, CELF1, PRPF38A, GGCX, GUCY2F, MAGEC2, ITPRIP, KRT18P7, RP5-1049G16.4, IFRD1, RP11-814E24.1, NBPF20, BRI3, RP11-315D16.2, MAP7D2, CSAG2,
WDR49, RLF, ADORA2B, PIP4P1, SGPP1, RP11-156P1.2, ZNF670, RP11-330M2.4, MARK2P8, RP11-288C17.1, GOLGA2P11, ODC1, GPNMB, CTD-2114J12.1, CBARP, PAGE2, HECA, MOSPD1, ADAM20P3, SMURF1, LYPD1, ALKBH1, RPSAP52, RYBP, NUFIP2,
NUP58, CBX5P1, MIA, EIF5A2, PRSS53, SLC19A2, EPHA5, CALCR, MFAP3, HRK, EZH2, RCOR1, MCM7, HAUS2, FRAT2, RBM15, IQCB2P, DOK5, ELOVL7, TFAP2E, PI4K2A, RP11-529H22.1, TAF4B, HELLS, SATB2,
RNF103-CHMP3, ZC3H12A, IL20, PEAK1, RP11-320L11.2, ATG14, PVR, TBC1D7, RALGAPA1P1, ZNF695, SIRT1, PUM1, AOC2, ATG4D, PTGS2, ZNF443, DGKE, TMEM38A, PAGE5, CLDN15, THAP1, MORC4, AKAP17BP, MAGEA5P, OR2B6,
SPTY2D1, RRN3, MID1, MOB1A, MAPRE1, MEX3D, M6PR, AL022344.2, CFHR3, TXNL4B, KPNA4, SLC7A5P1, ZNF433, MAPK6P3, ARIH1, ZNF680P1, LRRC66, TSC22D2, SRFBP1, ZFHX3, PLAGL2, VCX3B, RP3-406C18.2, NBPF26, TMPRSS11F,
TMEM38B, SQSTM1, ZNF625-ZNF20, OSBPL8, CTBP2P8, CLCF1, NPAT, SBNO1, SDCBP, CDC25A, UHRF2, DDI2, CCDC18, RP11-299H22.3, SETP6, B3GNT5, KHDRBS3, TFPI2, GNA13, CYCS, MED26, CEP152, GEM, IRS2, ZNF789,
ZNF367, CCNE1, CLDND1, C4orf46, GDI2P2, LRRC37A15P, NGF, RP4-814D15.1, MAGEA12, HEPACAM2, VCX3A, HMGB1P14, SLC7A5P2, ZNF410, CD70, MAP1LC3B, POTEM, FBXO30, RBBP4, COX10, PPTC7, STX3, ZFYVE1, RRAGD, MIPEPP1
